# GO0021987 cerebral cortex development

Organism: Homo sapiens
Source: miEAA, miRWalk GO mature

microRNAs (104):
hsa-miR-181b-5p hsa-miR-484 hsa-miR-20a-5p hsa-miR-378a-3p hsa-miR-296-3p hsa-miR-101-3p hsa-miR-99b-5p hsa-miR-130a-3p hsa-miR-124-3p hsa-let-7d hsa-miR-769-5p hsa-miR-186-5p hsa-miR-106b-5p hsa-miR-744-5p hsa-miR-92b-5p hsa-miR-370-3p hsa-miR-34c-5p hsa-let-7e-5p hsa-miR-652-3p hsa-miR-10b-5p hsa-miR-423-5p hsa-miR-122-5p hsa-miR-519c-3p hsa-miR-92a-3p hsa-miR-522-3p
hsa-miR-138-5p hsa-miR-877-3p hsa-miR-106b-3p hsa-miR-107 hsa-miR-18a-5p hsa-miR-192-5p hsa-miR-98-5p hsa-miR-126-3p hsa-miR-128-3p hsa-miR-93-5p hsa-miR-140-5p hsa-miR-375-3p hsa-miR-154-5p hsa-miR-34a-5p hsa-miR-320c hsa-miR-423-3p hsa-miR-1-3p hsa-miR-149-5p hsa-miR-10a-5p hsa-miR-425-5p hsa-miR-320a-3p hsa-let-7c-5p hsa-miR-429 hsa-let-7b-5p hsa-miR-342-3p
hsa-miR-215-5p hsa-miR-130b-3p hsa-miR-196a-5p hsa-miR-877-5p hsa-miR-30a-3p hsa-miR-7-5p hsa-miR-151a-3p hsa-miR-374b-5p hsa-miR-103a-3p hsa-miR-3196 hsa-miR-148b-3p hsa-miR-29a-3p hsa-miR-29c-3p hsa-miR-1229-3p hsa-miR-222-3p hsa-miR-199b-5p hsa-miR-16-5p hsa-miR-26a-5p hsa-let-7d-5p hsa-miR-32-5p hsa-miR-21-5p hsa-miR-20b-5p hsa-miR-30c-5p hsa-miR-125b-5p hsa-miR-628-3p
hsa-miR-99a-5p hsa-miR-615-3p hsa-miR-940 hsa-miR-92b-3p hsa-miR-519a-3p hsa-miR-145-5p hsa-miR-31-5p hsa-miR-20a-3p hsa-miR-1260b hsa-miR-34b-3p hsa-miR-33a-5p hsa-miR-193b-3p hsa-miR-200c-3p hsa-miR-365a-3p hsa-miR-296-5p hsa-miR-17-5p hsa-miR-335-5p hsa-miR-30a-5p hsa-miR-100-5p hsa-let-7a-5p hsa-miR-424-5p hsa-miR-221-3p hsa-miR-504-5p hsa-miR-25-3p hsa-miR-542-5p
hsa-miR-30e-3p hsa-miR-218-5p hsa-miR-374a-5p hsa-mir-31
